Organism: Escherichia coli K-12
Source: Gene Ontology annotations
Aspect: biological process
Evidence codes: IDA direct assay; IEA electronic annotation

Genes annotated directly (2):
- ampC (beta-lactamase): involved in, IDA PMID:9324260; IEA
- cof (HMP-PP phosphatase): involved in, IDA PMID:15292217

GO term: antibiotic catabolic process
The chemical reactions and pathways resulting in the breakdown of antibiotic, a substance produced by or derived from certain fungi, bacteria, and other organisms, that can destroy or inhibit the growth of other microorganisms.
Identifier: GO:0017001
Synonyms: antibiotic breakdown; antibiotic catabolism; antibiotic degradation
Parent terms: is a catabolic process; is a antibiotic metabolic process
